Hemigalus derbyanus: curated Gene Ontology annotations
Source: UniProt-GOA
Evidence codes: ISS sequence or structural similarity

mitochondrial inner membrane (cellular component, GO:0005743)
- MT-CYB (Cytochrome b): located in, ISS
